microRNA set: detection of temperature stimulus involved in sensory perception of pain (GO:0050965)
Species: Rattus norvegicus
Database: miEAA, GO Annotations indirect mature

microRNAs (6):
- rno-miR-150-5p
- rno-miR-181c-5p
- rno-miR-199a-5p
- rno-miR-27a-3p
- rno-miR-290
- rno-miR-342-3p
